Organism: Homo sapiens
Source: Enrichr library Rare Diseases AutoRIF ARCHS4 Predictions
Set type: genes associated with a disease
Resource: https://amp.pharm.mssm.edu/geneshot/

Genes (200):
ACOD1, ACP5, ACSL1, ADA2, ADGRE2, ADORA2A, ADPRH, AMPD3, AOAH, AP5B1, APOBR, AQP9, ARAP1, ARHGAP31, ARRB2, BCL3, C1QA, C1QC, C3AR1, C5AR1, CAPG, CASP5, CCL3L3, CCR1, CCR5,
CCRL2, CD14, CD163, CD274, CD4, CD40, CD53, CD68, CD86, CEBPB, CH507-9B2.1, CMKLR1, CMPK2, CREG1, CSF1R, CTSB, CTSH, CTSS, CTSZ, CXCL16, CXCL3, CYBA, CYBB, CYTH1, CYTH4,
DHX58, DRAM1, EFHD2, EHD1, ELF4, ELL, EMILIN2, FCER1G, FCGRT, FERMT3, FLVCR2, FOLR2, FTL, GBP2, GM2A, GMIP, GPR132, GPR84, GRAMD1A, GRN, HCK, HCLS1, HELZ2, HLA-A, HLA-DRB1,
ICAM1, IER3, IFI30, IFI35, IFIH1, IFIT3, IFNGR2, IL10RA, IL15RA, IL1B, IL1RN, IL27, IRAK2, IRF5, ISG20, ITGAX, LACTB, LAMP1, LAP3, LAPTM5, LCP1, LCP2, LGALS9, LGMN, LILRB1,
LILRB2, LILRB3, LILRB4, LILRB5, LITAF, LYN, MAN2B1, MAP2K3, MAPKAPK2, METRNL, MGAT1, MMP19, MMP9, MOB3C, MPEG1, MSC, MX2, MYO1G, MYO9B, NCF2, NCKAP1L, NFKB1, NFKB2, NFKBIE, NINJ1,
NIPAL4, NOD2, NPL, OAS2, OASL, OGFR, OSCAR, PARP10, PARP12, PFKFB3, PIK3AP1, PIK3R5, PILRA, PIM3, PLAUR, PLEK, PLEKHO1, PLEKHO2, PPP1R18, PRKCD, PSAP, PTPN1, RAB7B, RAPGEF1, RASSF5,
RELB, RHOG, RNF19B, RPS6KA1, SBNO2, SECTM1, SIGLEC1, SIGLEC9, SIRPA, SLAMF1, SLAMF7, SLC15A3, SLC2A6, SLC43A2, SOCS1, SOCS3, SOD2, SPHK1, SPI1, SQOR, SRC, STAB1, STAT5A, STAT6, STX11,
TAP1, TBXAS1, TCIRG1, THEMIS2, TICAM1, TLR2, TLR8, TMEM127, TNF, TNFAIP2, TNFAIP8, TNFRSF14, TNFRSF1B, TNIP1, TOM1, TRAF1, TRIM25, TYMP, TYROBP, UNC93B1, VASP, VAV1, VSIG4, ZC3H12A, ZNFX1

Gene list: Myocarditis
